Organism: Homo sapiens
Source: Rat Genome Database disease ontology annotations
Evidence codes: EXP inferred from experiment; IAGP association of genotype and phenotype; IEP expression pattern; ISO sequence orthology

Genes annotated directly (32):
- RELA (RELA proto-oncogene, NF-kB subunit): EXP from CTD PMID:22099998
- KDR (kinase insert domain receptor): ISO PMID:21412823
- MIF (macrophage migration inhibitory factor): ISO PMID:12853844; ISO PMID:19066630
- BDNF (brain derived neurotrophic factor): ISO PMID:20079809; ISO PMID:9631447
- CSF3 (colony stimulating factor 3): ISO PMID:18848347
- TLR5 (toll like receptor 5): severity, IAGP PMID:19543401
- IL1B (interleukin 1 beta): ISO PMID:11948286; ISO PMID:23000860
- MUC5AC (mucin 5AC, oligomeric mucus/gel-forming): IEP PMID:17659847
- ADCYAP1 (adenylate cyclase activating polypeptide 1): ISO PMID:18563302
- IL18 (interleukin 18): ISO PMID:18848347
- CX3CR1 (C-X3-C motif chemokine receptor 1): ISO PMID:16651033
- IL2 (interleukin 2): ISO PMID:20860016
- PTGER4 (prostaglandin E receptor 4): ISO PMID:20860016
- TPH2 (tryptophan hydroxylase 2): ISO PMID:34628661
- TNF (tumor necrosis factor): ISO PMID:11948286
- SOD2 (superoxide dismutase 2): ISO PMID:26109091
- SOD1 (superoxide dismutase 1): ISO PMID:26109091
- ADCYAP1R1 (ADCYAP receptor type I): ISO PMID:18563302
- MPO (myeloperoxidase): ISO PMID:19418724
- NGFR (nerve growth factor receptor): ISO PMID:18189308
- IL11 (interleukin 11): EXP from CTD PMID:17980069
- TACR1 (tachykinin receptor 1): ISO PMID:17382773
- NGF (nerve growth factor): EXP from CTD PMID:16889433; ISO PMID:11350415; ISO PMID:19996110 | treatment, ISO PMID:20127836
- MUC2 (mucin 2, oligomeric mucus/gel-forming): IEP PMID:17659847
- LTA (lymphotoxin alpha): ISO PMID:11948286
- POMC (proopiomelanocortin): EXP from CTD PMID:1267567
- CAT (catalase): ISO PMID:26109091
- CX3CL1 (C-X3-C motif chemokine ligand 1): ISO PMID:16651033
- ESR2 (estrogen receptor 2): ISO PMID:16894621
- PTGS2 (prostaglandin-endoperoxide synthase 2): ISO PMID:20602232
- PDCD1 (programmed cell death 1): ISO PMID:22432050
- IL4 (interleukin 4): ISO PMID:18848347

Further genes annotated to more specific terms (25):
ADRB2, AIF1, CCND1, CDK2, CDK6, CRP, CSF1, CSF2, CXCL1, CXCL10, CXCL11, CXCL9, ERBB2, ERBB4, GSR, HIF1A, LCN2, MAPK14, MKI67, MTOR, NOS2, NRG1, RAF1, VCAM1, VEGFA

Disease: cystitis
A bladder disease that is characterized by inflammation of the bladder.
Identifier: DOID:1679
Synonyms: Cystitides
Parent terms: is a bladder disease
Child terms with annotated genes: hemorrhagic cystitis (1); acute cystitis (1); trigonitis (1); interstitial cystitis (25)
